# venous thromboembolism

Organism: Homo sapiens
Source: Harmonizome dataset GAD Gene-Disease Associations
Set type: disease
Association: gene-disease associations curated from genetic association studies
Measurement: genetic association by data aggregation from genome-wide association and other genetic association studies

Obstruction of a vein or VEINS (embolism) by a blood clot ( THROMBUS) in the blood stream. (Experimental Factor Ontology, EFO_0004286)

Genes (22):
- ABO (ABO, alpha 1-3-N-acetylgalactosaminyltransferase and alpha 1-3-galactosyltransferase)
- ADAMDEC1 (ADAM like decysin 1)
- CRP (C-reactive protein)
- CYP1A2 (cytochrome P450 family 1 subfamily A member 2)
- CYP2C9 (cytochrome P450 family 2 subfamily C member 9)
- CYP3A5 (cytochrome P450 family 3 subfamily A member 5)
- CYP4F2 (cytochrome P450 family 4 subfamily F member 2)
- CYP4V2 (cytochrome P450 family 4 subfamily V member 2)
- F11 (coagulation factor XI)
- F12 (coagulation factor XII)
- F2 (coagulation factor II, thrombin)
- F5 (coagulation factor V)
- GP6 (glycoprotein VI platelet)
- HFE (homeostatic iron regulator)
- HMOX1 (heme oxygenase 1)
- LDLR (low density lipoprotein receptor)
- LPL (lipoprotein lipase)
- MTHFR (methylenetetrahydrofolate reductase)
- PGR (progesterone receptor)
- PLAT (plasminogen activator, tissue type)
- SERPINA10 (serpin family A member 10)
- VKORC1 (vitamin K epoxide reductase complex subunit 1)
